Organism: Rattus norvegicus
Source: Gene Ontology annotations
Aspect: biological process
Evidence codes: IBA biological aspect of ancestor; IDA direct assay; IEA electronic annotation; IMP mutant phenotype; ISO sequence orthology

Genes annotated directly (10):
- Rangrf (RAN guanine nucleotide release factor): involved in, IEA; ISO
- Ntsr1 (neurotensin receptor 1): involved in, IMP PMID:15120846
- Npff (neuropeptide FF-amide peptide precursor): involved in, IDA PMID:17289819
- Hcn2 (hyperpolarization activated cyclic nucleotide gated potassium and sodium channel 2): involved in, IBA
- Fgf12 (fibroblast growth factor 12): involved in, IDA PMID:12401812
- Hcn3 (hyperpolarization-activated cyclic nucleotide-gated potassium channel 3): involved in, IBA; ISO
- Hcn1 (hyperpolarization-activated cyclic nucleotide-gated potassium channel 1): involved in, IDA PMID:20806410; IBA; IEA; ISO
- Hcn4 (hyperpolarization activated cyclic nucleotide-gated potassium channel 4): involved in, IBA; ISO
- Nedd4l (NEDD4 like E3 ubiquitin protein ligase): involved in, IEA; ISO
- Slc9a3 (solute carrier family 9 member A3): involved in, IMP PMID:23990222

Genes annotated directly: involved in, ISO (4):
B2m, Camk2d, Kiss1r, Trpc4

Further genes annotated to more specific terms (45):
Abcd1, Adcy10, Alb, Alox12, Ank3, Bok, Cacna1c, Cacna1d, Cacna1g, Cav3, Clcn2, Creb1, Dcn, Fhl1, Gclc, Gclm, Gja1, Gja5, Got1, Gpd1l, Hsh2d, Kdr, Lrrk2, Mir26a1, Mllt11,
Myoc, Ngfr, Oga, P2rx7, Parp1, Ppp2r3c, Ptpn3, Rbfox2, Scn10a, Scn1b, Scn2b, Scn3b, Scn5a, Slmap, Smad7, Src, Tbx5, Trpm4, Trpv1, Tspo

GO term: regulation of membrane depolarization
Any process that modulates the rate, frequency or extent of membrane depolarization. Membrane depolarization is the process in which membrane potential changes in the depolarizing direction from the resting potential, usually from negative to positive.
Identifier: GO:0003254
Parent terms: is a regulation of membrane potential; is a regulation of cellular process
Regulates: regulates membrane depolarization
Child terms with annotated genes: regulation of mitochondrial depolarization (22); regulation of atrial cardiac muscle cell membrane depolarization (11); regulation of ventricular cardiac muscle cell membrane depolarization (7); regulation of membrane depolarization during action potential (7); negative regulation of membrane depolarization (8); positive regulation of membrane depolarization (17)
